# GOMF_CALCIUM_ION_TRANSMEMBRANE_TRANSPORTER_ACTIVITY

Organism: Mus musculus
Source: MSigDB 2026.2.Mm, GO molecular function

calcium ion transmembrane transporter activity

Members (141):
Cacng5, Cacna1e, Mcoln1, Trpm1, Calhm1, Atp2c1, Trpv5, Slc8a2, Atp2c2, Catsper2, Cacnb1, Trpc2, Tmem37, Itpr3, Tmbim4, Slc8a1, Hrh1, Catsper4, Trpc3, Orai3, Mcu, Tmco1, Slc8a3, Psen1, Cacng8,
Panx1, Gria1, Tpcn2, P2rx1, Atp2b4, Ano9, Atp2a1, Cacna1i, Cacnb3, Gpm6a, Cacna1c, Slc8b1, Cacnb4, Trpc7, Tpcn1, Cacna1f, Grm7, Pkd1l3, Tmbim1, Itpr2, Tspoap1, Cacna1s, Atp2b3, Panx3, Grin2a,
Grin3a, Tmbim6, Grik2, Cacna1g, Grin1, Grina, Slc24a1, Pkd1l2, Grin2d, Stim2, Cacna1h, Cacna1d, Trpc5, Trpc4, Orai2, Trpc6, Atp2a3, Pkdrej, Slc24a3, Htr1b, Cacng1, Cacna2d1, Trpv1, Pkd1l1, Slc24a2,
Catsper1, Trpv3, Trpa1, Ryr3, Cachd1, Cacna2d3, Trpm6, Asic3, Gria3, Trpm8, Atp2a2, Tmem65, Cacng2, Cacng3, Ryr1, Sec61a1, Cacna1b, Mcoln2, Trpc1, Cacna2d4, Gria2, Atp13a4, Trpm3, Grik1, Trpv4,
Cacng4, Itpr1, Cacna1a, Tmem165, Ryr2, Trpm7, Mcoln3, Grik3, Slc30a1, Oprm1, Stim1, Pkd2l1, Tmc1, Trpm4, Grin2b, Grin3b, Anxa5, Slc30a10, Atp2b1, Catsper3, Slc24a5, Cacng7, Pkd2l2, Trpm2, Orai1,
Faim2, Pkd1, Pkd2, Letm1, P2rx4, Trpv2, Atp2b2, Cacna2d2, Rimbp2, Cacnb2, Ghitm, Tmc2, Trpv6, Ncs1, Bnip1, Slc24a4

Exact source: GO:0015085
